GO term: methotrexate transmembrane transporter activity
Species: Xenopus laevis
Database: Gene Ontology annotations
Description: Enables the transfer of methotrexate, 4-amino-10-methylformic acid from one side of a membrane to the other. Methotrexate is a folic acid analogue and a potent competitive inhibitor of dihydrofolate reductase.
Identifier: GO:0015350
Parent terms: is a dicarboxylic acid transmembrane transporter activity; is a xenobiotic transmembrane transporter activity
Aspect: molecular function
Evidence codes: IEA electronic annotation; ISS sequence or structural similarity

Genes annotated directly (2):
- slc19a1.L (solute carrier family 19 (folate transporter), member 1 L homeolog): enables, IEA
- slc46a1.L (solute carrier family 46 (folate transporter), member 1 L homeolog): enables, ISS
